regulation of stress fiber assembly (GO:0051492)
Homo sapiens, miEAA, GO Annotations indirect mature

microRNAs (270):
hsa-miR-4725-3p, hsa-miR-4495, hsa-miR-1276, hsa-miR-4753-5p, hsa-miR-6825-5p, hsa-miR-6884-5p, hsa-miR-34a-5p, hsa-miR-4776-3p, hsa-miR-136-5p, hsa-miR-621, hsa-miR-7150, hsa-miR-329-3p, hsa-miR-4668-5p, hsa-miR-331-3p, hsa-miR-194-5p, hsa-miR-1-3p, hsa-miR-518f-5p, hsa-miR-300, hsa-let-7b-5p, hsa-miR-2110, hsa-miR-365b-3p, hsa-miR-3686, hsa-miR-1227-3p, hsa-miR-32-5p, hsa-miR-4455,
hsa-miR-218-5p, hsa-miR-16-5p, hsa-miR-3175, hsa-miR-4271, hsa-miR-381-3p, hsa-miR-519b-5p, hsa-miR-20b-5p, hsa-miR-548x-5p, hsa-miR-342-3p, hsa-miR-21-3p, hsa-miR-586, hsa-miR-3972, hsa-miR-522-5p, hsa-miR-7854-3p, hsa-miR-574-5p, hsa-miR-5700, hsa-miR-3911, hsa-miR-19a-3p, hsa-miR-4736, hsa-miR-155-5p, hsa-miR-939-5p, hsa-miR-5011-5p, hsa-miR-375-3p, hsa-miR-3612, hsa-miR-200c-3p,
hsa-miR-374c-5p, hsa-miR-1226-3p, hsa-miR-10a-5p, hsa-miR-517-5p, hsa-miR-935, hsa-miR-224-5p, hsa-miR-10b-5p, hsa-miR-326, hsa-miR-152-5p, hsa-miR-3688-3p, hsa-miR-148b-3p, hsa-miR-548aj-5p, hsa-miR-582-5p, hsa-miR-6513-3p, hsa-miR-769-3p, hsa-miR-30c-5p, hsa-miR-126-3p, hsa-miR-4768-5p, hsa-miR-4433b-3p, hsa-miR-548u, hsa-miR-122b-3p, hsa-miR-6743-5p, hsa-miR-320a-3p, hsa-miR-511-3p, hsa-miR-519c-5p,
hsa-miR-21-5p, hsa-miR-2467-5p, hsa-miR-6504-3p, hsa-miR-137-3p, hsa-miR-584-5p, hsa-miR-625-3p, hsa-miR-101-5p, hsa-miR-16-1-3p, hsa-miR-380-3p, hsa-miR-200b-3p, hsa-miR-6124, hsa-miR-133b, hsa-miR-7161-5p, hsa-miR-519d-5p, hsa-miR-222-3p, hsa-miR-451a, hsa-miR-4789-5p, hsa-miR-195-5p, hsa-miR-149-5p, hsa-miR-5572, hsa-miR-4747-5p, hsa-miR-335-5p, hsa-miR-5695, hsa-miR-374a-3p, hsa-miR-506-3p,
hsa-miR-6763-5p, hsa-miR-4789-3p, hsa-miR-6819-3p, hsa-miR-3941, hsa-miR-7845-5p, hsa-miR-190a-3p, hsa-miR-6877-3p, hsa-miR-885-5p, hsa-miR-548ao-3p, hsa-miR-124-3p, hsa-miR-6814-5p, hsa-miR-4717-3p, hsa-miR-374a-5p, hsa-miR-5692c, hsa-miR-3123, hsa-miR-369-3p, hsa-miR-20a-5p, hsa-miR-144-5p, hsa-miR-379-3p, hsa-miR-584-3p, hsa-miR-193b-3p, hsa-miR-221-3p, hsa-miR-142-5p, hsa-miR-518d-5p, hsa-miR-3925-5p,
hsa-miR-548f-5p, hsa-miR-4296, hsa-miR-144-3p, hsa-miR-29b-3p, hsa-miR-182-3p, hsa-miR-3650, hsa-miR-519e-5p, hsa-miR-197-3p, hsa-miR-93-5p, hsa-miR-644a, hsa-miR-5692b, hsa-miR-3194-5p, hsa-miR-1298-5p, hsa-miR-423-5p, hsa-miR-483-3p, hsa-miR-203a-3p, hsa-miR-6780b-5p, hsa-miR-450a-2-3p, hsa-miR-589-3p, hsa-miR-106b-5p, hsa-miR-603, hsa-miR-6768-3p, hsa-miR-330-3p, hsa-miR-148a-3p, hsa-miR-539-5p,
hsa-miR-138-5p, hsa-miR-484, hsa-miR-4265, hsa-miR-93-3p, hsa-miR-8485, hsa-miR-597-3p, hsa-miR-548g-5p, hsa-miR-651-3p, hsa-miR-204-5p, hsa-miR-4316, hsa-miR-22-3p, hsa-miR-374b-5p, hsa-miR-744-5p, hsa-miR-3934-5p, hsa-miR-520g-5p, hsa-miR-23a-3p, hsa-miR-518e-5p, hsa-miR-6134, hsa-miR-92b-3p, hsa-miR-877-3p, hsa-miR-4260, hsa-miR-6728-3p, hsa-miR-5587-5p, hsa-miR-1207-3p, hsa-miR-4755-3p,
hsa-miR-92a-3p, hsa-miR-570-3p, hsa-miR-133a-3p, hsa-miR-4720-3p, hsa-miR-1468-3p, hsa-miR-122-5p, hsa-miR-142-3p, hsa-miR-1343-5p, hsa-miR-2115-3p, hsa-miR-605-5p, hsa-miR-3188, hsa-miR-6857-5p, hsa-miR-3658, hsa-miR-15b-5p, hsa-miR-3914, hsa-miR-5006-5p, hsa-miR-485-5p, hsa-miR-145-5p, hsa-miR-650, hsa-miR-608, hsa-miR-499a-5p, hsa-miR-425-3p, hsa-miR-583, hsa-miR-655-3p, hsa-miR-1307-3p,
hsa-miR-515-5p, hsa-miR-574-3p, hsa-miR-15a-5p, hsa-miR-365a-3p, hsa-miR-3665, hsa-miR-548aw, hsa-miR-4322, hsa-miR-6873-3p, hsa-miR-30e-5p, hsa-miR-17-5p, hsa-miR-8087, hsa-miR-1202, hsa-miR-361-5p, hsa-miR-4763-3p, hsa-miR-5196-5p, hsa-miR-135a-5p, hsa-miR-139-5p, hsa-miR-29c-3p, hsa-miR-6817-3p, hsa-miR-3667-5p, hsa-miR-6783-5p, hsa-miR-526a-5p, hsa-miR-101-3p, hsa-miR-576-5p, hsa-miR-3622b-5p,
hsa-miR-362-3p, hsa-miR-6833-3p, hsa-miR-1180-3p, hsa-miR-1207-5p, hsa-miR-542-3p, hsa-miR-99b-5p, hsa-miR-30a-5p, hsa-miR-5007-3p, hsa-miR-183-3p, hsa-miR-4533, hsa-miR-7110-3p, hsa-miR-30b-5p, hsa-miR-3150a-3p, hsa-miR-411-3p, hsa-miR-519a-5p, hsa-miR-30d-5p, hsa-miR-1277-5p, hsa-miR-5093, hsa-miR-147a, hsa-miR-520c-5p, hsa-miR-4662a-5p, hsa-miR-185-5p, hsa-miR-6507-5p, hsa-miR-107, hsa-miR-4688,
hsa-miR-99b-3p, hsa-miR-4311, hsa-miR-146a-5p, hsa-miR-523-5p, hsa-miR-519d-3p, hsa-miR-20a-3p, hsa-miR-6849-3p, hsa-miR-340-5p, hsa-miR-624-3p, hsa-miR-6810-5p, hsa-miR-877-5p, hsa-miR-216a-5p, hsa-miR-652-3p, hsa-miR-208a-3p, hsa-miR-6867-5p, hsa-miR-29a-3p, hsa-miR-1178-5p, hsa-miR-208b-3p, hsa-miR-3975, hsa-miR-19b-3p
